Organism: Homo sapiens
Source: Enrichr library PFOCR Pathways 2023
Set type: genes read from a pathway figure of a published paper
Resource: https://pfocr.wikipathways.org/

Genes (10):
STAT4, STAT3, IFNAR1, STAT2, JAK1, IL23R, JAK2, STAT1, IL12RB1, TYK2

Set: PMC6341984 F1
Study: PMC6341984
